# PC(18:0/22:1(13Z))

Organism: Homo sapiens
Source: Harmonizome dataset HMDB Metabolites of Enzymes
Set type: metabolite
Association: protein-metabolite associations by manual literature curation
Measurement: association by literature curation

Genes (77):
- ABCB4 (ATP binding cassette subfamily B member 4)
- APOA5 (apolipoprotein A5)
- ARFGAP1 (ARF GTPase activating protein 1)
- ATP10A (ATPase phospholipid transporting 10A (putative))
- ATP10B (ATPase phospholipid transporting 10B (putative))
- ATP10D (ATPase phospholipid transporting 10D (putative))
- ATP11A (ATPase phospholipid transporting 11A)
- ATP11B (ATPase phospholipid transporting 11B (putative))
- ATP11C (ATPase phospholipid transporting 11C (ATP11C blood group))
- ATP8A1 (ATPase phospholipid transporting 8A1)
- ATP8A2 (ATPase phospholipid transporting 8A2)
- ATP8B1 (ATPase phospholipid transporting 8B1)
- ATP8B2 (ATPase phospholipid transporting 8B2)
- ATP8B3 (ATPase phospholipid transporting 8B3)
- ATP8B4 (ATPase phospholipid transporting 8B4 (putative))
- ATP9A (ATPase phospholipid transporting 9A)
- BDH1 (3-hydroxybutyrate dehydrogenase 1)
- CEPT1 (choline/ethanolamine phosphotransferase 1)
- CHKA (choline kinase alpha)
- CHPT1 (choline phosphotransferase 1)
- CLC (Charcot-Leyden crystal galectin)
- LCAT (lecithin-cholesterol acyltransferase)
- LPCAT1 (lysophosphatidylcholine acyltransferase 1)
- LPCAT2 (lysophosphatidylcholine acyltransferase 2)
- LPCAT3 (lysophosphatidylcholine acyltransferase 3)
- LRAT (lecithin retinol acyltransferase)
- LYPLA1 (lysophospholipase 1)
- LYPLA2 (lysophospholipase 2)
- MOGAT2 (monoacylglycerol O-acyltransferase 2)
- PCTP (phosphatidylcholine transfer protein)
- PCYT1A (phosphate cytidylyltransferase 1A, choline)
- PCYT1B (phosphate cytidylyltransferase 1B, choline)
- PEBP1 (phosphatidylethanolamine binding protein 1)
- PEBP4 (phosphatidylethanolamine binding protein 4)
- PEMT (phosphatidylethanolamine N-methyltransferase)
- PITPNA (phosphatidylinositol transfer protein alpha)
- PITPNB (phosphatidylinositol transfer protein beta)
- PITPNM1 (phosphatidylinositol transfer protein membrane associated 1)
- PITPNM2 (phosphatidylinositol transfer protein membrane associated 2)
- PITPNM3 (PITPNM family member 3)
- PLA2G10 (phospholipase A2 group X)
- PLA2G12A (phospholipase A2 group XIIA)
- PLA2G12B (phospholipase A2 group XIIB)
- PLA2G15 (phospholipase A2 group XV)
- PLA2G1B (phospholipase A2 group IB)
- PLA2G2A (phospholipase A2 group IIA)
- PLA2G2C (phospholipase A2 group IIC)
- PLA2G2D (phospholipase A2 group IID)
- PLA2G2E (phospholipase A2 group IIE)
- PLA2G2F (phospholipase A2 group IIF)
- PLA2G3 (phospholipase A2 group III)
- PLA2G4A (phospholipase A2 group IVA)
- PLA2G4B (phospholipase A2 group IVB)
- PLA2G4C (phospholipase A2 group IVC)
- PLA2G4D (phospholipase A2 group IVD)
- PLA2G4E (phospholipase A2 group IVE)
- PLA2G4F (phospholipase A2 group IVF)
- PLA2G5 (phospholipase A2 group V)
- PLA2G6 (phospholipase A2 group VI)
- PLB1 (phospholipase B1)
- PLCD3 (phospholipase C delta 3)
- PLD1 (phospholipase D1)
- PLD2 (phospholipase D2)
- PLD3 (phospholipase D family member 3)
- PLD4 (phospholipase D family member 4)
- PLD6 (phospholipase D family member 6)
- PLSCR1 (phospholipid scramblase 1)
- PLSCR2 (phospholipid scramblase 2)
- PLSCR3 (phospholipid scramblase 3)
- PLSCR4 (phospholipid scramblase 4)
- PLSCR5 (phospholipid scramblase family member 5)
- PLTP (phospholipid transfer protein)
- PNPLA6 (patatin like domain 6, lysophospholipase)
- PTDSS1 (phosphatidylserine synthase 1)
- SCGB1A1 (secretoglobin family 1A member 1)
- SGMS1 (sphingomyelin synthase 1)
- SGMS2 (sphingomyelin synthase 2)

Link: http://www.hmdb.ca/metabolites/HMDB08052
